GO term: positive regulation of defense response to insect
Species: Arabidopsis thaliana
Database: Gene Ontology annotations
Description: Any process that activates or increases the frequency, rate or extent of defense response to insect.
Identifier: GO:1900367
Synonyms: positive regulation of physiological defense response to insect; up regulation of defense response to insect; up regulation of physiological defense response to insect; up-regulation of defense response to insect; up-regulation of physiological defense response to insect; upregulation of defense response to insect
Parent terms: is a positive regulation of response to biotic stimulus; is a positive regulation of defense response; is a positive regulation of response to external stimulus; is a regulation of defense response to insect
Regulates: positively regulates defense response to insect
Aspect: biological process
Evidence codes: IMP mutant phenotype

Genes annotated directly (7):
- SR1: involved in, IMP PMID:22371088; IMP PMID:23072934
- AT3G01310 (Phosphoglycerate mutase-like family protein): involved in, IMP PMID:25901085
- AT3G14395 (uncharacterized protein): acts upstream of or within, IMP PMID:28649257
- AT4G39830 (Cupredoxin superfamily protein): acts upstream of or within, IMP PMID:29930298
- GSTU4 (glutathione S-transferase tau 4): acts upstream of or within, IMP PMID:29930298
- GPX7 (glutathione peroxidase 7): acts upstream of or within, IMP PMID:29930298
- PAD4 (alpha/beta-Hydrolases superfamily protein): involved in, IMP PMID:16299172
